# MP_INCREASED_CHEMICALLY_ELICITED_ANTINOCICEPTION

Organism: Mus musculus
Source: MSigDB 2026.2.Mm, Mammalian Phenotype Ontology

greater than the normal analgesic effect of chemical substances

Members (8):
Gpr139, Ppp1r14c, Faah, Cnr1, Prlhr, Slc6a2, Oprm1, Arrb2

Exact source: MP:0001981
